Organism: Rattus norvegicus
Source: Gene Ontology annotations
Aspect: molecular function
Evidence codes: IEA electronic annotation; ISO sequence orthology; ISS sequence or structural similarity

Genes annotated directly (4):
- Hdac2: enables, ISO
- Hdac1: enables, ISS; IEA; ISO
- Hdac3: enables, ISS; ISO
- Hdac8: enables, ISS; ISO

Further genes annotated to more specific terms (1):
Sirt1

GO term: histone decrotonylase activity
Catalysis of the reaction: H2O + N6-(2E)-butenoyl-L-lysyl-[histone] = (2E)-2-butenoate + L-lysyl-[histone].
Identifier: GO:0160009
Parent terms: is a histone modifying activity; is a protein decrotonylase activity
Child terms with annotated genes: histone decrotonylase activity, NAD-dependent (1)
